# TG(20:3n6/22:2(13Z,16Z)/22:6(4Z,7Z,10Z,13Z,16Z,19Z))

Organism: Homo sapiens
Source: Harmonizome dataset HMDB Metabolites of Enzymes
Set type: metabolite
Association: protein-metabolite associations by manual literature curation
Measurement: association by literature curation

Genes (34):
- APOA1 (apolipoprotein A1)
- APOA4 (apolipoprotein A4)
- APOA5 (apolipoprotein A5)
- APOB (apolipoprotein B)
- APOC3 (apolipoprotein C3)
- APOE (apolipoprotein E)
- CD36 (CD36 molecule (CD36 blood group))
- CEL (carboxyl ester lipase)
- CES1 (carboxylesterase 1)
- CETP (cholesteryl ester transfer protein)
- CPT1A (carnitine palmitoyltransferase 1A)
- CPT1B (carnitine palmitoyltransferase 1B)
- CPT2 (carnitine palmitoyltransferase 2)
- DGAT1 (diacylglycerol O-acyltransferase 1)
- DGAT2 (diacylglycerol O-acyltransferase 2)
- LIPA (lipase A, lysosomal acid type)
- LIPC (lipase C, hepatic type)
- LIPE (lipase E, hormone sensitive type)
- LIPF (lipase F, gastric type)
- LIPG (lipase G, endothelial type)
- LPL (lipoprotein lipase)
- MGLL (monoglyceride lipase)
- MOGAT1 (monoacylglycerol O-acyltransferase 1)
- MOGAT2 (monoacylglycerol O-acyltransferase 2)
- MOGAT3 (monoacylglycerol O-acyltransferase 3)
- MTTP (microsomal triglyceride transfer protein)
- P4HB (prolyl 4-hydroxylase subunit beta)
- PLB1 (phospholipase B1)
- PNLIP (pancreatic lipase)
- PNLIPRP1 (pancreatic lipase related protein 1)
- PNLIPRP2 (pancreatic lipase related protein 2 (gene/pseudogene))
- PNPLA3 (patatin like domain 3, 1-acylglycerol-3-phosphate O-acyltransferase)
- PNPLA4 (patatin like domain 4, phospholipase and triacylglycerol lipase)
- SLC27A1 (solute carrier family 27 member 1)

Link: http://www.hmdb.ca/metabolites/HMDB53903
